Organism: Rattus norvegicus
Source: Rat Genome Database Pathway Ontology annotations
Evidence codes: ISO sequence orthology; TAS traceable author statement

Genes annotated directly (9):
- Cyp27a1 (cytochrome P450, family 27, subfamily a, polypeptide 1): ISO PMID:16258026
- Apoa1 (apolipoprotein A1): TAS PMID:16227687; ISO PMID:16258026
- Lipc (lipase C, hepatic type): TAS PMID:16227687; ISO PMID:16258026
- Abca1 (ATP binding cassette subfamily A member 1): TAS PMID:16227687; ISO PMID:16258026
- Scarb1 (scavenger receptor class B, member 1): TAS PMID:14592533; TAS PMID:16227687; ISO PMID:16258026
- Cav2 (caveolin 2): ISO PMID:16258026
- Pltp (phospholipid transfer protein): ISO PMID:16258026
- Lcat (lecithin cholesterol acyltransferase): TAS PMID:16227687; ISO PMID:16258026
- Cav1 (caveolin 1): TAS PMID:16227687; ISO PMID:16258026

Pathway: reverse cholesterol transport pathway
Reverse cholesterol transport (RCT) is the pathway by which cholesterol from extrahepatic cells/tissue is transported to the liver for excretion. The pathway may prevent the development of atherosclerosis by reducing the accumulation of cholesterol in the walls of arteries.
Identifier: PW:0000498
Parent terms: is a cholesterol transport pathway; part of lipoprotein metabolic pathway
Child terms with annotated genes: altered reverse cholesterol transport pathway (1)
